Organism: Homo sapiens
Source: Human Phenotype Ontology gene annotations

Genes with this phenotype in their diseases (7):
- ALK (ALK receptor tyrosine kinase): Large/giant congenital melanocytic nevus (ORPHA:626, very frequent)
- BRAF (B-Raf proto-oncogene, serine/threonine kinase): Large/giant congenital melanocytic nevus (ORPHA:626, very frequent)
- HRAS (HRas proto-oncogene, GTPase): large congenital melanocytic nevus (OMIM:137550)
- NRAS (NRAS proto-oncogene, GTPase): large congenital melanocytic nevus (OMIM:137550); Large/giant congenital melanocytic nevus (ORPHA:626, very frequent)
- RAF1 (Raf-1 proto-oncogene, serine/threonine kinase): Large/giant congenital melanocytic nevus (ORPHA:626, very frequent)
- SOX5 (SRY-box transcription factor 5): Large/giant congenital melanocytic nevus (ORPHA:626, very frequent)
- ZEB2 (zinc finger E-box binding homeobox 2): Large/giant congenital melanocytic nevus (ORPHA:626, very frequent)

Phenotype: Congenital giant melanocytic nevus
The giant congenital nevus is greater than 8 cm in size, pigmented and often hairy. A giant congenital nevus is smaller in infants and children, but it usually continues to grow with the child.
Identifier: HP:0005600
Synonyms: Giant pigmented hairy nevus; Giant pigmented mole; Giant pigmented nevus
Parent terms: is a Melanocytic nevus
